GO term: chromosomal 5-methylcytosine DNA demethylation pathway
Species: Sus scrofa
Database: Gene Ontology annotations
Description: A process that chemically modifies 5-methylcytosine (5meC) to make it a substrate for the base excision repair pathway, which then restores the unmodified cytosine.
Identifier: GO:0141166
Parent terms: is a DNA metabolic process
Aspect: biological process
Evidence codes: IEA electronic annotation

Genes annotated directly (3):
- TET1 (tet methylcytosine dioxygenase 1): involved in, IEA
- TET3 (tet methylcytosine dioxygenase 3): involved in, IEA
- A0A287B214: involved in, IEA
